Organism: Danio rerio
Source: FishEnrichr library GO Cellular Component 2018
Set type: genes annotated to a Gene Ontology cellular component

Genes (12):
blm, dmc1, msh2, msh4, msh5, nipbla, nipblb, rad50, rad51, spo11, thoc5, timeless

Set: nuclear chromosome (GO:0000228)
